Disease: congenital muscular dystrophy-dystroglycanopathy type A13
Species: Homo sapiens
Database: Alliance of Genome Resources disease annotations
Description: A congenital muscular dystrophy-dystroglycanopathy type A that has material basis in homozygous or compound heterozygous mutation in B4GAT1 on 11q13.2.
Identifier: DOID:0111238
Synonyms: congenital muscular dystrophy-dystroglycanopathy with brain and eye anomalies type A13; MDDGA13; muscular dystrophy-dystroglycanopathy (congenital with brain and eye anomalies), Type A, 13; Walker-Warburg syndrome or muscle-eye-brain disease, B3GNT1-related; Walker-Warburg syndrome or muscle-eye-brain disease, B4GAT1-related; Walker-Warburg syndrome or muscle-eye-brain disease, B4GNT1-related
Parent terms: is a congenital muscular dystrophy-dystroglycanopathy type A
Evidence codes: IAGP association of genotype and phenotype

Associated genes (1):
- B4GAT1 (beta-1,4-glucuronyltransferase 1): implicated, IAGP
